USH1G (Homo sapiens): relations recorded in curated interaction databases

USH1G interacts with AIRIM (IntAct/BioGRID) [PMID 32296183]; ANKRD11 (IntAct/BioGRID) [PMID 32296183]; BYSL (IntAct/BioGRID) [PMID 32296183]; CARD9 (IntAct/BioGRID) [PMID 32296183]; CBX8 (IntAct/BioGRID) [PMID 32296183]; DAXX (IntAct/BioGRID) [PMID 32296183]; DDX6 (IntAct/BioGRID) [PMID 32296183]; ENKD1 (IntAct/BioGRID) [PMID 32296183]; FAM161B (IntAct/BioGRID) [PMID 32296183]; FGFR3 (IntAct) [PMID 32814053]; GEM (IntAct/BioGRID) [PMID 32296183]; HOXB5 (IntAct/BioGRID) [PMID 32296183]; HRAS (IntAct) [PMID 32814053]; HTRA2 (IntAct) [PMID 32814053]; HTT (IntAct) [PMID 32814053]; INO80B (IntAct/BioGRID) [PMID 32296183]; KIFC3 (IntAct/BioGRID) [PMID 32296183]; LMO2 (IntAct/BioGRID) [PMID 32296183]; MICAL1 (IntAct/BioGRID) [PMID 28514442, 33961781]; NR3C1 (BioGRID) [PMID 31182584]; POTEF (IntAct/BioGRID) [PMID 28514442, 33961781]; PRKAA2 (IntAct/BioGRID) [PMID 32296183]; PRPF31 (IntAct/BioGRID) [PMID 32296183]; PRPH (IntAct) [PMID 32814053]; SCNM1 (IntAct/BioGRID) [PMID 32296183].
USH1G interacts with TCEANC (IntAct/BioGRID) [PMID 32296183]; USH1C (IntAct/DIP/BioGRID/HPRD) [PMID 12588794, 20142502, 25502805, 26264872, 27173435, 28514442 and 4 more].
USH1G is in a complex with USH1C (CORUM) [PMID 20142502].